Transcription factor: HSF2 (heat shock transcription factor 2)
Species: Homo sapiens
Database: ChEA3, ARCHS4 co-expression library
Content: the 300 genes whose expression follows the factor's most closely across public RNA-seq samples

Co-expressed genes (300):
RPS17P17, MLLT11, TUBA1A, HDAC2, NREP, KMT2E, SOX11, CRMP1, ATAT1, FNBP1L, STMN1, GSTA4, CXADR, JPT1, STK31, SRP9, MORF4L1, TUBB2B, YWHAQ, VBP1, MARCHF6, TMSB15A, RCN2, TTC3, WSB1,
DPYSL5, GAPDHP19, TUBB2A, ZFAND6, MAGED4B, MAP1B, TUBB3, TLN1, EIF1B, MACROH2A2, PFN2, ZNF292, PKIA, GNG2, FZD3, INA, PTBP2, NUDT11, WNK3, LRP10, SMC3, AASDHPPT, FXYD6, PJA1, PAFAH1B3,
BLCAP, TERF2IP, ANXA11, TAGLN3, PGAP1, ANAPC13, MINK1, PARP2, MORF4L2, ZC2HC1A, ST8SIA2, PCDHB2, MYH9, WDR1, BTF3L4, DNM2, TRIM36, CALM2, SKP1, HSDL1, NAE1, RTN1, NUCB1, MGAT4B, SUMO2,
INF2, USP11, GDAP1, ZBTB7B, KLHL7, ELAVL4, ANKRD46, BEX4, MAGED1, REEP1, CAPNS1, RAB1B, RBFOX2, CCDC38, LAMP1, SBNO1, TMEM68, SOX4, LRRC40, TMEM35A, RO60, UBE2E3, TAF7, ERGIC1, ARAP1,
SSBP2, MAP3K11, LASP1, CDH2, MAP2, UPF1, RRBP1, OGFR, WASF1, FEZ1, GNAI2, SBNO2, STAT6, UBE2V2, NGRN, NACC1, CBX5, ZNF738, PNPLA6, GRINA, LCORL, IP6K2, KIFAP3, MVP, ELAVL2,
TEX11, OR4T1P, CCDC112, CCT2, PHF6, GET1, ACVR2A, SDF4, CIBAR1, PCNX3, RUFY3, DCC, GUSBP2, FAM120A, UBE2Q2P2, TFE3, ATXN10, MAGEH1, MYO9B, MGAT1, SMC1B, PNMA8A, ZYX, CCDC28A, ZNF286B,
PPP1R9B, MAGED4, CAPN1, CEP170, DLX2, INPPL1, PPP6R1, ATXN7L3, ZNF286A, PGAP6, FDFT1, MSANTD3-TMEFF1, PIEZO1, MYO1C, NDUFA5, TMEM169, BEX1, TMBIM1, ACTN1, TPGS2, VDAC3, CHPF2, SPATA22, TCEAL7, SUMO1,
CORO1B, LRRC49, VASP, CSRNP3, CNTNAP2, TAGLN2, DZIP3, MOGS, KDM5B, VPS35, DPYSL2, CTDSP1, S100A11, HSBP1, TMSB15B, NIBAN2, TCERG1, DNAJA1, STMN4, MRFAP1L1, PIK3R3, MAPK10, GAD1, TRIM25, AKT1,
H3-3B, GNB2, ATAD1, RAB5C, EFHD2, TCP1, UCHL1, SZRD1, MORN4, HFM1, MSMO1, MRPL42, TP53BP1, PAK5, VTA1, RTN3, RPS6KA4, SRSF12, CENPB, SUPT6H, MAPK8, SKA2, TNFRSF1A, PRKCSH, DAAM1,
UBE2N, MARK2, CD151, ARHGDIA, SPO11, CLASP2, DDX4, FOXG1, PLCB3, ARPC1B, CAPZB, NOVA1, RXRA, OBI1, KBTBD6, TIA1, ARF3, FBRS, AMD1P4, PSMD10, ISY1-RAB43, CD81, WDR47, DLX6, RUNX1T1,
HMGCR, BRD3, ACTN4, NXPH1, MTF2, TMEM259, DLX1, CNOT12, IQGAP1, PACSIN2, TRO, SMARCE1, SANBR, SVBP, ZNF708, GAK, CSNK1G2, ZKSCAN2, SYCP1, SLC38A10, SEPTIN9, CNOT7, CDC42BPB, PNMA1, PFN1,
RAPGEF1, BCL9L, HACD3, PXN, CD200, DAZ4, GRN, IFT81, WDR48, FLNA, NAP1L3, TEX12, CPT1A, ZFHX4, LNPK, ERF, APH1A, P4HB, DDX5, DYNC1I2, RAB35, NUP93, PPP1R18, KIDINS220, HLTF
